# TANC1

Organism: Homo sapiens
Source: miEAA, miRTarBase mature

microRNAs (6):
hsa-miR-17-5p, hsa-miR-93-5p, hsa-miR-20a-5p, hsa-miR-20b-5p, hsa-miR-106b-5p, hsa-miR-519d-3p
